GO term: enzyme binding
Species: Xenopus tropicalis
Database: Gene Ontology annotations
Description: Binding to an enzyme, a protein with catalytic activity.
Identifier: GO:0019899
Parent terms: is a protein binding
Child terms with annotated genes: protease binding (7); adenylate cyclase binding (2); DEAD/H-box RNA helicase binding (1); kinase binding (162); phosphatase binding (41); acrosin binding (6); histone acetyltransferase binding (3); glutamate-cysteine ligase catalytic subunit binding (1); lipase binding (2); histone deacetylase binding (15); ubiquitin-like protein ligase binding (36); ubiquitin-like protein conjugating enzyme binding (23); GTP cyclohydrolase binding (1); nitric-oxide synthase binding (2); GTPase binding (134); ATPase binding (9); RNA polymerase binding (27); DNA polymerase binding (4); histone methyltransferase binding (3)
Aspect: molecular function
Further genes annotated only to more specific terms: 472
Evidence codes: IBA biological aspect of ancestor; IEA electronic annotation; ISS sequence or structural similarity

Genes annotated directly (4):
- cirbp (cold inducible RNA binding protein): enables, ISS
- rps19bp1 (ribosomal protein S19 binding protein 1): enables, IBA
- sox10 (SRY-box 10): enables, ISS
- vapb (VAMP (vesicle-associated membrane protein)-associated protein B and C): enables, ISS

Genes annotated directly: enables, IEA (17):
crk, dis3l, kdm1a, LOC100492058, LOC101730599, map2k7, mid1, pten, rasa1, tbc1d12, tbc1d14, traf3, traf4, trib1, tspan15, tspan33, wwox
